# F-box domain binding

Organism: Canis lupus familiaris
Source: Gene Ontology annotations
Aspect: molecular function
Evidence codes: IEA electronic annotation

Binding to an F-box domain of a protein.

Genes annotated directly (3):
- PRKN (parkin RBR E3 ubiquitin protein ligase): enables, IEA
- SKP1 (S-phase kinase associated protein 1): enables, IEA
- STYX (serine/threonine/tyrosine interacting protein): enables, IEA

Identifier: GO:1990444
Parent terms: is a protein domain specific binding
